# glucan endo-1,6-beta-glucosidase activity

Organism: Nakaseomyces glabratus CBS 138
Source: Gene Ontology annotations
Aspect: molecular function
Evidence codes: IEA electronic annotation

Catalysis of the random hydrolysis of (1->6) linkages in (1->6)-beta-D-glucans.

Genes annotated directly (2):
- CAGL0I00484g: enables, IEA
- CAGL0H10120g: enables, IEA

Identifier: GO:0046557
Synonyms: endo-(1,6)-beta-D-glucanase activity
Parent terms: is a beta-glucosidase activity
